sensory organ morphogenesis (GO:0090596)
Caenorhabditis elegans, WormEnrichr library Coexpression Predicted GO Biological Process 2018

Set type: genes predicted for the term from their co-expression with genes already linked to it

Genes (200):
plc-1 emb-9 aex-3 let-526 myrf-2 gbf-1 uggt-1 tftc-1 mlk-1 gldi-7 klc-2 src-1 nep-2 lrch-1 ldb-1 dpy-23 mca-3 unc-16 unc-112 par-1 lrp-1 egl-15 sax-7 hda-4 hlb-1
acy-3 dys-1 R09E10.5 col-99 pac-1 pat-4 shn-1 lam-1 dpy-7 grh-1 zfh-2 magi-1 Y56A3A.2 lgl-1 B0198.3 zfp-1 mig-6 vps-50 cbp-1 ddr-1 hsp-3 acn-1 unc-52 cam-1 dpy-2
ptr-4 ZC190.4 kpc-1 unc-73 etr-1 bug-1 lrk-1 lin-59 crt-1 sup-37 nid-1 pry-1 asd-2 egl-10 epg-3 unc-33 epi-1 unc-36 pat-3 bicd-1 epg-5 rgl-1 cfi-1 ajm-1 ssl-1
egl-8 hmr-1 tub-2 F54D1.6 chd-3 gck-4 sel-2 zag-1 rig-6 snf-1 lrp-2 unc-68 nab-1 pdi-2 dre-1 tag-123 apl-1 tln-1 aat-3 vab-19 unc-44 jmjd-3.1 let-2 phy-2 zoo-1
syg-2 ptrn-1 dlg-1 atgp-1 eat-17 myrf-1 sax-3 unc-116 peb-1 ace-2 unc-82 atf-2 C14B9.2 syd-2 F47G4.4 sma-9 Y67D8C.9 hecd-1 mig-15 tbc-11 afd-1 ten-1 syg-1 clec-78 sec-16A.2
frm-3 egl-19 slo-1 blmp-1 apa-2 sma-1 T04B8.5 egl-44 hbl-1 mrp-1 tsp-14 dep-1 plx-1 eps-8 lin-17 jph-1 mig-10 exc-5 sfa-1 hgap-2 egl-30 tol-1 dgn-1 unc-83 gap-2
ptp-3 pat-2 let-653 soc-2 rbc-1 let-4 plx-2 col-76 exc-7 madf-5 pxn-2 cdh-3 daf-8 agef-1 crb-1 let-805 uig-1 let-268 alg-1 pezo-1 cdh-4 hpo-11 deb-1 mrck-1 cst-2
rrc-1 gon-1 sca-1 lam-2 fmi-1 uso-1 eef-1A.2 unc-70 grdn-1 ttx-1 ebax-1 vab-1 vab-10 unc-53 toca-1 spc-1 frm-2 rpm-1 set-16 jac-1 gid-2 madd-2 lin-14 F43B10.1 che-3
